Organism: Mus musculus
Source: MSigDB 2026.2.Mm, GO biological process

Members (10):
Slc25a12, Ldhb, Htt, Actn3, Trp53, Cavin3, Ldhc, Ldhal6b, Tigar, Ldha

Gene list: GOBP_FERMENTATION
fermentation
Exact source: GO:0006113
